Organism: Caenorhabditis elegans
Source: WormEnrichr library GO Biological Process AutoRIF Predicted zscore
Set type: genes predicted for the term from their co-expression with genes already linked to it

Genes (200):
cey-3, marc-3, wdr-5.3, dna-2, T24D1.3, sep-1, rde-3, dgtr-1, ima-1, egg-6, wee-1.3, ZK973.1, ced-3, supr-1, npp-14, egg-2, kin-4, memi-2, hira-1, ima-2, F56C9.6, K11H3.4, C27C12.3, hop-1, T13F2.6,
mre-11, sun-1, trcs-2, mes-1, hpo-40, oma-2, cec-10, pgap-1, sin-3, gon-14, picc-1, rtel-1, rmh-1, hxk-1, spn-4, T22D1.5, usip-1, sqv-5, F55A12.5, K09E3.7, nos-1, cyb-2.2, hrpk-2, cdc-48.1, ent-5,
puf-3, gld-3, deps-1, plk-1, mut-7, icp-1, isw-1, cbd-1, F31F6.3, zif-1, ptr-2, smc-6, gldi-5, zipt-7.1, puf-6, F45F2.10, cgh-1, mrp-4, C49F5.6, sel-5, mex-5, mip-1, nemp-1, par-3, cpb-3,
F31F6.2, sup-17, R119.1, pup-2, cyb-2.1, cey-2, H31G24.3, memi-1, uba-1, C16C8.12, lotr-1, klc-1, D1044.6, rict-1, H04D03.2, inx-14, tbc-2, scc-1, F19B10.5, cye-1, nefr-1, syp-5, ptc-1, gla-3, srgp-1,
fem-3, nmy-2, xpf-1, set-14, npp-10, ufd-3, W03C9.2, zyg-9, lex-1, cpg-1, wago-1, atx-3, rcor-1, ZK616.5, ntl-2.2, ztf-20, npp-9, puf-11, F26G1.1, F23D12.2, gyg-2, tim-1, rnp-8, nfx-1, T11G6.5,
gon-4, C32D5.10, crml-1, rskn-1, K12D12.5, puf-7, puf-5, msh-6, R06C7.2, trcs-1, clk-2, fsn-1, gls-1, mip-2, ari-1.4, mex-1, tdc-1, sumv-1, ifet-1, pold-1, tbx-36, klp-19, rga-3, rad-54.L, memi-3,
xnd-1, zwl-1, egg-3, rev-3, cdc-25.1, F02E8.4, hcp-1, F31F6.1, C50E3.5, C50F2.2, F33G12.3, duo-3, ZK809.5, meg-1, abi-1, brf-1, C27D9.1, puf-8, glp-1, snpc-1.2, T12C9.7, meg-4, hsr-9, oops-1, R04D3.3,
F46B6.5, C50B6.3, pole-1, meg-2, zyg-11, W06B4.1, nasp-2, mex-6, T07C4.3, ztf-8, F56C9.3, samp-1, him-1, orc-1, Y43E12A.3, tcab-1, mina-1, aka-1, hrde-1, ztf-1, tbcd-1, ints-2, gei-14, C08F8.3, daf-18

Gene set: regulation of oocyte development (GO:0060281)
